# ZNF444 (zinc finger protein 444)

Organism: Homo sapiens
Source: ChEA3 tissue library, hematopoietic
Content: genes co-expressed with the factor in samples of this tissue

Co-expressed genes (300):
COTL1P1, CRCP, BUD31P1, YBX2P1, MTND1P7, RP11-1134I14.4, KRT43P, AC073065.3, PLPP2, SFXN5, NAP1L6P, DRAXIN, TSLIG3C, PLA2R1, AP001052.1, TLCD3B, CYP1A2, ZNF382, MOGAT3, DACT3, ZBTB8B, SH2D3A, CICP8, LINC03042, KLB,
GTF2IRD2, RP11-1016B18.1, PDE4C, ZNF843, DNAH10OS, GTF2IRD1, CA6, RP1-34L19.1, SLC28A2, HAP1, ZNF713, LURAP1, NPFFR1, TFAP4, OLFM1, HMGB1P39, BNIPL, SSTR2, MANSC1, RBSN, RP11-44D5.1, KSR2, SYP, SYNPO2L, PCDHGB8P,
SCN3B, MITD1, PRKN, SORBS2, RP11-286N22.8, STRA6, BKGD, ZNF774, ATP6V0D2, LRRC36, SCRG1, TNNT2, HTR1D, DMC1, PDLIM3, GREB1, YWHAQP5, MAS1, CTRC, RNF207, PRSS27, A1BG, HAMP, OTUD7B, TCF23,
AKR1D1, KIF6, KIAA1671, CATSPERG, A2ML1, MCRIP2, FBXL8, NMT2, TMPRSS7, AMER3, HES2, CCDC40, SEC11B, CHST6, KIR3DX1, TSPAN10, AL354828.1, PIPOX, ASB18, USHBP1, GGT6, TBX4, APBA2, DOCK7, BCAS4,
PRR23C, DISP2, TACC2, AC007347.1, CA5A, RP11-809N15.3, C2orf92, ARHGDIG, OPA3, ADAM29, SLC16A10, RP11-467J12.4, MYH7B, ZNF716, CCDC27, RP1-296G17.3, FAM3A, ZNF556, QPRT, RP11-382D8.5, DDX25, PTGIS, DENND2A, ANXA13, ASZ1,
HSPA2, BPIFB1, KB-1980E6.2, GLB1L3, LRRC49, RPL21P134, C3orf70, MYT1L, ZNF483, CTF1, VSTM4, SLC22A20P, HCAR1, TIPE1, MYO15A, TNNI1, SLC7A14, ZBTB8A, AC110926.4, AL049794.1, NOS1, CCN5, MOBP, PCDHGA8, SLC1A6,
DNAL1, CFAP74, SLC29A4, SAMD5, MDS2, AC073657.1, ZNF283, SLC51A, SCIN, MTND4P30, TMEM130, CCDC142, TMEM145, RPL30P11, RP11-15G8.1, SLC7A9, CAMK2B, DSG3, IYD, SLC25A42, NPHP1, RERG, ACOT11, TOP6BL, TTC16,
ACOXL, PBLD, RPLP0P2, ZNF519, ABHD1, SOX13, MAPK13, RP11-339B9.1, ONECUT3, AS3MT, GRAMD2A, PTGIR, IL21R, SLC24A2, PROSER3, EFCAB5, FN3K, ASGR1, C6orf141, CATIP, AC005281.1, PRR19, TLCD2, FGF22, LRRC74B,
AP4S1, RIMS2, RP11-111M22.2, GTF2IRD2B, AIPL1, FAM227A, CALCOCO2, ZNF114, BNIP3P37, LRRD1, KCTD19, CYP3A43, GTPBP3, ZNF707, TTYH1, NMNAT1, TNFRSF9, PDP2, CACNG8, PIGR, GPR157, KCNC2, MOCS3, KCNK3, RBM22P2,
CIART, ZSWIM7, P2RX5-TAX1BP3, ATCAY, DOCK8-AS1, KLF2P4, RP13-130D24.1, SLC14A2, PNLIPRP1, SPRED3, ITIH5, LGALS4, SLC19A4P, AGMAT, FBXO48, CFAP221, ADGRG2, SHH, ZFP42, MTFMT, MIR9-1HG, CX3CL1, AC005086.3, ADRB3, RPP14,
BNIP3P28, NR1I3, CNDP1, CCR4, APBA3, GNGT2, CPT1C, MAST1, GJC1, STMND1, MEAK7, COL27A1, KCNJ5, RSU1P2, DMBT1L1, HSPA4L, CLBA1, SULT2A1, SFT2D3, C6orf132, PDE6A, KLHL26, CYP17A1, SV2C, F2RL3,
FARP1, ZFP14, FBLIM1, ACBD7, ZIM3, BMPR1A, ACKR2, PSPN, RP11-58E21.1, SLC60A2, NOTO, CYP4F8, SLC52A1, PLXNA3, POPDC1, RPS6KL1, FER1L4, AC004076.7, CEP126, ABCB5, CH17-60O17.11, IGHVII-44-2D, PSMD10P2, PKD1L2, EMP2
